# RARA (human)

Organism: Homo sapiens
Source: Enrichr library TRANSFAC and JASPAR PWMs
Set type: genes with a predicted binding motif of a transcription factor near the promoter
Resource: http://jaspar.genereg.net/html/DOWNLOAD/

Genes (1378):
IL31RA, CAB39, DPP8, MED10, TMC7, ZNF821, OTUB1, SCAMP4, NR1D2, OIT3, PARP9, CFAP96, MAPRE3, PPFIA3, MKLN1, YWHAG, OCSTAMP, STPG1, SH2D3A, KRT37, MBD3L5, ETNK1, ZBTB6, CMBL, WIF1,
SPRYD4, TAF5, KLK6, TMPRSS6, MEN1, IZUMO4, COMMD4, PLP2, CTCF, DPEP2, OGA, GJD4, CHRNA6, NANOS2, ARAP2, KISS1R, CAPN2, FRAT1, RPS15, SNU13, HSCB, KIF15, FAM222B, AGFG1, RIGI,
TRMT1, GPR119, DLAT, NPLOC4, MAGT1, CORO7, TM4SF5, ATP8A2, AOPEP, SLC35F2, RUNDC3A, NDUFA12, CNOT12, ASB11, STX19, BBS5, TRIM63, ZMYM1, NOLC1, SHROOM2, COQ6, ZNF197, NEK3, WDSUB1, TBC1D12,
CDC50A, SCARF1, RMDN2, BEST4, CACTIN, SSR1, AVPI1, LDLRAD1, KANK3, KIF20A, RSPO4, GCSH, PITPNA, DOHH, DVL3, VEGFB, FAM124B, LUC7L3, RPL3, FLNB, CFP, TRIP11, MCRIP2, SLFN13, AKR1A1,
TRIM47, ZNF556, SEC13, ENTPD1, TNFRSF13C, ZDHHC7, ACP2, AGO1, FSD1, ANO10, ZFAT, NCOR1, PALM2AKAP2, HLTF, CTDNEP1, SELENOW, MBD3L4, ELAC2, TESMIN, MPHOSPH9, SCGB1A1, CMTR1, POLI, RPL9, FGL1,
SDS, GPATCH3, PARL, TTYH3, CIDEC, POP5, PHETA1, TJAP1, RCN3, DHRS7B, PRMT3, MRGBP, ATP4A, MRPL4, FZD9, TULP1, MCM7, SLC2A5, SULT1A4, LYG1, CCND3, ZNF91, NAPEPLD, FAM193A, ZNF474,
NR5A2, FAM13A, DNAAF19, TRADD, APRG1, SNF8, USP18, AGRN, FYTTD1, CTSD, SFTPB, CMTM6, BRWD1, C11orf87, MTM1, PPIE, GPR68, SLC28A3, SRSF5, MFAP1, ECM2, PGLYRP1, RALGPS1, ANKRD52, HTR1D,
DEPDC7, ABCD4, POLR2A, CTNND1, GBA1, UPP1, RAB5IF, SETX, C3AR1, DENND5A, ARG2, GNG7, DMAC1, SEC14L3, TDG, ZNF573, TPPP2, RGS11, VPS4A, NSA2, CDH23, SHMT2, AVP, PPP2R1A, CFAP74,
RTEL1, ABCG1, H3C4, PNMA5, ADSL, MC1R, SCCPDH, LUZP1, NEXN, BICRAL, TMEM50B, SYCE3, CTSF, POC5, NECAP2, FAM90A1, ATP8B3, GIMAP8, MYL6B, PLA2G10, ADCY6, SIGLEC10, ZNF707, EPHB2, SYCE2,
PYCR1, TSPO2, MCL1, ANKRD26, LOC100500938, TAF7L, TCP11, CELF5, RPAP1, CRB3, LARP4B, LDHD, RPS26, ATP5MJ, HDC, SCGB2A1, F2, RPS12, TMEM102, APOL2, RHBDF2, PADI3, CDKL5, COG8, IQCJ,
VPS13D, ADAT3, GSPT1, MYO19, CBLC, VAT1, CD48, MYPOP, RNF213, ACYP2, NFAT5, POLR2B, SMOX, SRARP, GNAI2, SEMA4C, CAMLG, USP48, GRAMD2B, KCNIP1, RPL13, RBM27, USE1, PRC1, OIP5,
CCPG1, ARPC3, TBL2, MMD, PI4K2B, CSF3, CD1A, RPL8, MRNIP, METTL26, PXN, NLRP9, BCOR, ZNF629, QPRT, PLCXD1, ABHD17B, SCD, MOB2, RNASEH1, STAT5A, RER1, AURKC, C1QA, ARFGAP1,
MLKL, MAN1B1, CYP7A1, ASPDH, MDM4, ZNF726, APOC3, BNIP5, MYO3B, ZNF784, JMJD7-PLA2G4B, PRELP, ZNF219, TREH, PYGM, EGFLAM, AGAP9, UPK2, ZNF382, NOP2, NFE2, PMVK, ARF1, EXD1, IL40,
SNX15, AGAP5, F7, NLRP12, ZNF790, SERPINF1, RPLP0, TMEM94, LIMK1, NDUFA6, ULK4, ZNF347, SEPTIN14, ZNF333, GDF15, MCM6, TNFRSF8, PKP3, SNX29, RIOX1, CYB5B, MYBPC1, AREG, COX6A1, MCAT,
EMC6, CHIT1, GJB6, EIF3C, RPP38, CDK11A, MATR3, GP6, OST4, ATP5F1A, B3GNT4, HERC6, TRPM7, APEH, YIF1B, ERCC2, IL34, C8orf76, POR, TMF1, TMEM42, GNLY, GTF2H4, DUSP21, GHDC,
USP12, PI16, SETD4, EXOC7, C16orf54, ASGR1, TTYH2, ZBED2, PLVAP, LINC01600, ARHGAP30, PFAS, TBC1D25, NEMP1, ARMH3, NFYB, C10orf95, ZNF441, HMGXB4, NLRP7, FAM180A, APLN, GLI2, GCNA, UBE2D1,
DUSP18, GLE1, C22orf15, SLC7A13, BRDT, ZG16, CCDC125, POLDIP3, PDIA6, FAM234A, MIA2, ARL2BP, GSG1, AURKAIP1, CAVIN1, CCDC152, COA7, CT45A1, MOK, SLC52A1, RORC, EIF3CL, CNTRL, SLC35A1, NCEH1,
ASCL4, BORCS7, PTX3, RNF166, FZR1, ZC3H14, PPP4R2, NCAPH, NXNL1, SACK1A, LY96, KCNAB2, ECH1, RRM2B, C1orf54, TRIR, ADAM18, ZNF385A, SURF6, SLC25A30, SPINK4, MBD3L3, MUC20, TEX44, ETNK2,
CPXM1, CFAP36, CABP1, TMIGD2, DPRX, RIPOR2, MOB1B, LINGO3, FAM114A1, CEP70, RBMS2, GSPT2, TMEM205, LIN54, RRP1, EIF4E, GNB5, CTSW, RPL7L1, BRI3, GCHFR, ARMC1, DEFB121, EPO, PODNL1,
ELK4, SH2D5, C12orf71, PRPSAP1, ZFHX2, PSKH1, PTPRU, IDH1, MOGS, SLC66A3, KCNN3, GTF3C1, NOM1, NT5C3A, ZNF57, ZBTB26, LOC81691, KITLG, TFCP2L1, DNAJC27, ST6GALNAC6, NR1H3, GYPC, DCUN1D2, RBM5,
MCM8, VPS4B, EIF4G1, TKTL1, ESRRB, DAG1, TRARG1, HARS1, LXN, BMERB1, KIR2DL4, NAPSA, PRMT5, FUT2, HOOK1, RWDD2A, HBQ1, NVL, NIFK, CNTFR, AMZ2, PLCB4, SIMC1, PLBD2, KTN1,
CCIN, MYADM, SUB1, PRAMEF20, KNOP1, HMOX2, LILRA4, MEA1, ARHGEF28, MS4A3, HYCC1, XKR8, CCNB1IP1, ATIC, PIGU, PPL, PABIR3, LOC729020, CHAMP1, MGAT3, UBE2D4, ZNF320, ZNF516, CYP2F1, GJD3,
PTAFR, INTS4, RBM25, MYOZ1, ZNF638, RPAIN, HAPLN2, ALOX15, NUP107, RAP1GAP2, CAMK2B, ASGR2, MXD1, FLT3LG, TMEM98, EXOSC10, AP3S1, STAU1, R3HCC1L, ZBED11, PCED1B, TYMP, ZFYVE16, GABARAPL1, FPR2,
DEDD2, TGFBR3, G6PC3, DHDH, SHC1, RLIM, DNAH2, ATP5F1D, RPS19, PIK3IP1, SORBS2, PNCK, TSR1, CORO7-PAM16, KIAA0930, RFX5, ZNF605, AHCYL2, EPB42, ZFAND1, PES1, UBE2Z, RPS10, CLASRP, TERF1,
ARL10, FIGNL1, FNBP4, TRPM1, CS, PRRG4, FOLR3, PIGO, SLC13A5, ZNF627, LRRC43, RRH, DAGLA, USP16, TRAPPC9, INSL3, VWDE, IER2, NOS1AP, LTB, AFAP1, PGS1, NUPR1, PKN1, TRIM39,
ZNF580, ATP6V0A2, FRY, TAB1, SLC16A5, HERC2, SLAMF7, SLC30A5, VKORC1L1, DEFB110, ZFP82, CCAR1, HAPLN3, RERE, OSBPL9, AMIGO3, CDKN2A, IQCJ-SCHIP1, NCF1, ACBD4, SPPL2B, KNG1, NFATC2IP, APAF1, SINHCAF,
BCAS2, CA11, PRSS57, ZYG11B, TRAFD1, ZBTB40, STRA6, CIAO2A, SATB2, GBF1, RNH1, FERMT3, CDK11B, IRF4, CDH1, SIDT2, ITSN2, PRAMEF2, RBBP4, ATAD5, TARM1, RPL18A, ATP5MGL, AIPL1, IGFBP7,
ZNF845, RPA2, FBXL18, LDB1, TASOR, SET, HAP1, TCEAL4, TMEM234, ZNF304, ZBTB12, C22orf23, TERT, SERINC5, PIERCE2, ZBTB3, TNFRSF10A, HABP2, PLK4, DLK2, MYO1C, EMC9, UBR5, PLET1, ACY1,
CDIP1, TYROBP, ZNF480, SPSB1, MXD3, NKAPD1, SAMHD1, KRTAP2-1, GNA15, RCN1, CYB5R3, XYLT1, MRPS22, COL14A1, DRD2, MSLN, DDX53, FLRT3, KRT6C, ZDHHC9, SDF2L1, HCRT, AGAP4, ITIH5, ADGRG1,
LGALS7B, VCF1, WDR31, GDPD2, TRPV2, P3H2, ZC3H7B, H2BC12, TFAP4, RAF1, C5, CRYM, PSMD1, SF1, LSM2, SNX11, ITGAL, BDH1, IST1, GRB2, PABIR2, ZNF3, RBX1, NDUFAB1, INPP4A,
NMRAL1, PARVB, CHST10, ZMYND19, AXDND1, BEST3, XPO5, CTC1, GATAD2B, GARIN5B, TSPAN4, SNX22, ZNF660, KLRK1, NPS, SEC14L1, TJP2, LAMA3, ERAS, CMTM3, RBM44, ATP2A3, RASGRP3, BTRC, HEXIM2,
NUP43, SELENBP1, PMS2, ADAMTSL5, NAXE, LOC644538, KMT5C, PNKD, EEF1AKMT1, KRTAP5-8, TMEM216, KCNE1, DMBX1, SNX27, ACOT6, GIPC3, WWP2, UTS2, ALPP, DHX34, GAK, BIRC8, FBLN2, LRP4, ADGRE5,
PTH2, PPP6R3, RPS3, SCIMP, ZNF564, PXMP2, SLC9A1, SERPINC1, XPO4, TAOK1, ZNF695, ARHGEF1, SHBG, CAPRIN2, ZNF182, ADA2, UBE2V1, MED11, MED15, ZAN, CEP131, DKK4, RASA4, EFCAB5, LPAR6,
CCDC22, CSGALNACT1, BBX, RSBN1L, PPFIBP1, TMEM225, BORA, PDSS1, LIN7B, YJU2, MORN3, NTHL1, ARFGAP3, GTSF1L, APOBEC3D, OAZ1, RWDD3, JMJD6, TOR1A, CBS, CACNB1, NKRF, CORT, TRIT1, RNF4,
CHAF1A, ERICH5, TFE3, RINL, CD244, PLEKHH2, MTFR1, TNFRSF4, SAG, HIPK4, ADCY10, WDR45, SCN2B, TNPO2, GPR20, COL8A2, ZNF296, LTV1, B3GAT3, PHACTR4, SUPT5H, MTFMT, PRKRIP1, PIAS4, CKS1B,
RSPH14, COMMD1, RBFOX2, IFFO1, RGPD1, TUSC3, DDX10, ZNF138, ZNF688, CADM1, POLD3, DAO, WDR76, GPX4, EFEMP2, HCFC1R1, ATP5F1B, EPB41, C20orf96, WBP2, RWDD2B, PABPN1, P2RY8, TARS2, HERC4,
MRPS14, CEP57L1, ADAMTS8, TERF2, SNRPE, PAM, THEMIS2, CASTOR3P, OAZ2, RPH3A, CAPN12, LAMTOR4, SYNJ2, MDFIC, DMWD, CD14, PTDSS1, NDRG4, SIRT2, HS3ST5, LGALS4, ADCY7, ASB6, CCDC32, ASB8,
KAT8, MAD2L1BP, APTX, TUBA3E, GEMIN7, SGSM3, CDK3, MTTP, EPG5, PARP11, PDCL2, CERS3, USP2, MDP1, RAC1, RNF24, WFDC9, AURKB, ERGIC1, FAM178B, CHMP6, REPS2, LYZ, RNF168, NQO1,
CLEC1A, SPNS3, ZNF77, ETV2, NOTO, ALG6, LSM7, NIF3L1, TMEM164, RASSF1, GOLGA6L9, NANS, PDCL3, USP36, CFAP90, ZNF843, GET3, RPS27, SRSF7, RS1, PABPN1L, OTOF, LSM5, KIF3B, UQCC2,
SFRP1, CNTNAP1, PSMA4, ARRB1, GRIN1, XIRP1, SEMA6B, UPK3BL1, RYR1, RPN1, DERL3, HIPK1, PLEKHG7, ZNF282, UBA52, AMT, SMTN, ZBTB37, TBC1D7, ZNF789, DDX39B, SPIRE2, AKAP3, GARRE1, ANKDD1A,
SLC48A1, PAN3, CIRSR, ZNF670, DMKN, ILF2, ZFP90, CNN2, C1GALT1C1, LSP1, CLCC1, UFSP2, MCRIP1, MAK, SUPV3L1, ZNF207, TCAF2, HEPHL1, KLK7, IDE, TMCO2, PPARGC1B, ZNF287, YWHAB, TCEA2,
DYSF, MARK2, NOP58, KLK14, NAA60, ATP6V1F, TEFM, ZKSCAN5, CARD10, CCDC43, ARHGEF15, UPF3B, LAMA1, AIF1L, SYNGR2, BCO2, MYG1, SHLD1, RNF207, STAC3, CIB2, ARHGAP24, MTRES1, THTPA, SLC30A2,
BAG4, AGPAT4, DEFB123, COL26A1, TSLIG3C, RDH13, ATP6V0E1, D2HGDH, RLN1, ALYREF, RIPOR3, FAM135A, FOLR2, GCH1, APOC2, KIF11, FAM110B, CERS5, KHDC4, CCT4, DHRS9, RPS24, PLEKHG4, TMEM131, TPTE2,
SEC14L2, SECTM1, CYP11B2, VPS33B, KRTAP5-3, ASMTL, SPINT1, ADGRF3, KLHL13, CCDC110, PGPEP1, PRSS27, SLC4A5, LRPPRC, AP1M2, NOX3, PNPLA6, BCCIP, BBOF1, TMEM44, PPP1R27, ANK2, SPATA45, FBXO43, RPS6KA5,
LEP, IQGAP1, IFNL1, BAIAP2L1, GALNT8, SMARCAL1, CCDC42, NMNAT2, WTAP, KCNJ14, MEAK7, DHX9, RANBP17, UBB, SPTLC1, LOC100293516, PALS1, UBR1, TEF, TMEM8B, SLC51B, MRPS35, RHOV, COX6B1, SOX30,
ORMDL1, NELFCD, NPHS1, SERF2, MOSPD3, CAAP1, SPATA20, UTP14C, AIFM2, RAB5C, ETFDH, NOL12, MRPL45, CLP1, CCDC88A, FAM53C, RPS25, CCDC170, AHNAK, BCAS4, OCLM, CBX5, METTL1, NT5C, PRRX2,
CTPS2, ANO9, GPRASP3, TNFRSF17, ACTL10, LRP10, OR9Q1, NYAP1, ZZEF1, KRT81, USP30, ACTN2, SPEM2, POLR3B, IMPDH2, ZNF592, HSF4, ITGB4, RFC1, TRPV1, RPL10A, ODF4, DARS2, AFAP1L1, ERP29,
MED18, KIAA1328, DPM2, CYTH2, SLC26A10P, CLIC2, DPY19L4, CDV3, TIMM10, BICRA, KLC2, TGFB1I1, HAUS1, CNNM1, SOCS7, DAZAP2, ZSWIM4, WIPI2, ECHDC3, TPST1, FCER2, SPN, SH2B1, SIGLEC11, LOC649330,
IFI6, LOC100287482, BPIFA1, PAPOLG, OPN4, TRNAU1AP, PIP4P2, PHKG1, HIP1R, SEMA4A, LIMA1, TMEM17, LDHC, KAT5, CBX1, ZNF384, CENPQ, MKKS, SMG6, UPF2, ABRAXAS2, ACSL3, KLHDC2, YIPF2, SCAF8,
PNN, SMIM29, RAB2B, DOLPP1, PTH1R, SNRNP70, DEDD, CERS4, UPK3B, SIK2, VSIG10, SLC25A43, MANBA, TASP1, OR4K1, COPB2, FNDC5, AP2S1, SLC30A6, RBL2, SLC19A3, ANKRD29, HSF1, USP39, ECHS1,
SETD9, INPP5K, KIF1B, CREM, PATJ, BBC3, TRMT2B, TBCCD1, DCST2, CNR1, CD300LF, HDAC11, AP1G1, LYRM2, TIMM17B, CACHD1, STYK1, GMFG, CD40, SELENOV, SHQ1, C19orf33, TPST2, LATS2, SLC25A20,
ZNF146, ANXA6, AIMP1, PLIN3, ATP5MC1, JOSD1, SIRPD, LRRN4CL, COP1, COQ10A, TET1, BIVM-ERCC5, NCR1, TYMS, TTPAL, BGLAP, UNKL, SH3GL1, ZNF560, NIT1, CORO1A, CEP164, INSR, PSMB2, SLC38A11,
MORF4L2, SH2B2, TMEM11, ZSCAN4, TSPO, RPS21, HMG20B, DCP1A, SLC25A48, PTPN1, APOBEC1, EPRS1, NPFF, RNF113B, TDP2, ZNF383, TTC38, LTN1, AADACL3, NBL1, GALK1, MMP27, KLK11, REC8, ZNF606,
PTCD2, TIPE2, ZNF814, TRAF3IP3, GMPS, HNRNPA1L2, RPL19, TTC27, CTSK, SYTL2, IL2RA, DSN1, TBC1D9B, ETV3L, NDUFAF3, ARHGDIA, MLLT1, PPP2R3B, GCNT2, C20orf144, FAM120A2P, COPG1, PIK3C2B, PDPK1, IDI1,
ZNF587, ZNF526, CDK5R1, HNF4A, AIMP2, MS4A7, FAM217B, CYCS, DUSP26, CCL15, MGP, STX8, ANGPTL6, FLYWCH1, SNX1, CFAP298, MAMSTR, NANOS3, CAPN3, ST3GAL5, PLAUR, HSPA4L, VAV1, DDX19A, RMND5B,
SPC24, UBA1, ALDH1A1
